# cardiac Troponin complex

Organism: Xenopus tropicalis
Source: Gene Ontology annotations
Aspect: cellular component
Evidence codes: IEA electronic annotation

A complex of accessory proteins (cardiac troponin T, cardiac troponin I and cardiac troponin C) found associated with actin in cardiac muscle thin filaments; involved in calcium regulation important for muscle contraction.

Genes annotated directly (1):
- tnnc1 (troponin C1, slow skeletal and cardiac type): part of, IEA

Identifier: GO:1990584
Parent terms: is a troponin complex
